# Trrap (transformation/transcription domain-associated protein)

Organism: Mus musculus
Source: TFLink, small-scale evidence

Targets (1):
- Mitf (melanogenesis associated transcription factor): inferred by curator [TRRUST]; PMID 29087512, 15581068
